Pathway: Nisoldipine Action Pathway
Species: Rattus norvegicus
Database: PathWhiz, Enrichment Map gene sets
Identifier: PW000396
Note: members projected from human orthologs

Genes (39):
Abcc8 Abcc9 Adrb1 Atp1a1 Atp1a2 Atp1a3 Atp1a4 Atp1b1 Atp1b2 Atp1b3 Atp2a2 Cacna1c Cacna1g Cacna1h Cacna2d2 Cacnb1 Chrm2 Dlg1 Fxyd2 Hcn4 Kcna5 Kcnd3 Kcne1 Kcne2 Kcnh2
Kcnj11 Kcnj2 Kcnj3 Kcnj4 Kcnj5 Kcnj8 Kcnk1 Kcnq1 Prkaca Scn5a Slc8a1 Snta1 Sntb1 Tpm2
